1,3,5-TRINITROBENZENE
Homo sapiens, DSigDB

Evidence: text mining of abstracts

Genes named with it (16):
- NELFCD (negative elongation factor complex member C/D): PMID 23663055, 23772025, 21476030, 21910170, 20187766, 24606747
- IL6 (interleukin 6): PMID 21396175, 22883409, 20458762, 20458762, 21590306, 21247366
- IL36G (interleukin 36 gamma): PMID 21396175, 22691298, 21321105, 21424108, 23166761, 21554873
- CD4 (CD4 molecule): PMID 23772025, 22300734, 21244371, 21784975, 20080610, 23166761
- TNF (tumor necrosis factor): PMID 20143464, 19823098, 22234755, 25022957, 25022957, 21359923
- VTRNA1-1 (vault RNA 1-1): PMID 21473865, 23638900, 21311307, 23305398, 20501335, 23142231
- OPTN (optineurin): PMID 22883409, 22410118, 22891614, 24166708, 20469967, 21612460
- IL10 (interleukin 10): PMID 21549052, 22234755, 22751005, 23406760, 20083187, 21785630
- MPO (myeloperoxidase): PMID 19390970, 24403663, 22414698, 23282580, 22234755, 20950207
- HMOX1 (heme oxygenase 1): PMID 22359633, 21373265, 21373265, 21062534, 21062534
- ICAM1 (intercellular adhesion molecule 1): PMID 21612460, 21612460, 22029500, 24229480, 24229480
- FOXP3 (forkhead box P3): PMID 24573301, 22300734, 21244371, 21784975, 19924809, 22426954
- IGFBP1 (insulin like growth factor binding protein 1): PMID 20722057, 20947704, 20631246, 20631246, 20546811, 20546811
- TLR4 (toll like receptor 4): PMID 21887846, 24142717, 19924809, 21342497, 24764672, 23382912
- IL27 (interleukin 27): PMID 21396175, 23406760, 24442266, 21600206, 21790535, 22691298
- IL2 (interleukin 2): PMID 21219912, 20080610, 20469967, 24417820, 23922467, 21554873
